microRNA set: Fentanyl
Species: Mus musculus
Database: miEAA, SM2miR mature

microRNAs (6):
mmu-miR-184-3p, mmu-miR-190a-5p, mmu-miR-224-5p, mmu-miR-301a-3p, mmu-miR-331-3p, mmu-miR-365-3p
